abnormal circulating lipid level
Mus musculus, Mouse Genome Informatics, Mammalian Phenotype annotations of single-gene genotypes

anomalous concentrations of fat-soluble substances (molecules composed of carbon and hydrogen and are characteristically insoluble in water) in the blood

Identifier: MP:0003949
Synonyms: dyslipidaemia; dyslipidemia
Parent terms: is a abnormal lipid level; is a abnormal blood homeostasis
Child terms with annotated genes: abnormal circulating cholesterol level (864); hyperlipidemia (21); abnormal circulating free fatty acids level (219); abnormal circulating glucocorticoid level (92); abnormal circulating mineralocorticoid level (37); abnormal circulating phospholipid level (21); abnormal circulating phytosterol level (3); abnormal circulating triglyceride level (501); abnormal circulating glycerol level (53)
Further genes annotated only to more specific terms: 1308

Genes whose perturbation gives this phenotype (28):
- Abcg5 (ATP binding cassette subfamily G member 5): Abcg5<trac>/Abcg5<trac> PMID:19846887
- Apoe (apolipoprotein E): Apoe<tm3(APOE*4)Mae>/Apoe<tm3(APOE*4)Mae> PMID:18725890; Apoe<tm4Mae>/Apoe<tm4Mae> PMID:17275002
- Arv1 (ARV1 homolog, fatty acid homeostasis modulator): Arv1<tm1.2Radr>/Arv1<tm1.2Radr> PMID:26479315
- Bbs4 (Bardet-Biedl syndrome 4): Bbs4<Gt1Nk>/Bbs4<Gt1Nk> PMID:16794820
- Bhmt (betaine-homocysteine methyltransferase): Bhmt<tm1.2Zei>/Bhmt<tm1.2Zei> PMID:21878621
- Brd2 (bromodomain containing 2): Brd2<Gt(RRT234)Byg>/Brd2<+> PMID:19883376
- Cavin1 (caveolae associated 1): Cavin1<tm1Pfp>/Cavin1<tm1Pfp> PMID:18840361
- Cd36 (CD36 molecule): Cd36<tm1Mfe>/Cd36<tm1Mfe> PMID:12923231
- Ces1d (carboxylesterase 1D): Ces1d<tm1Reli>/Ces1d<tm1Reli> PMID:20197051
- Chd7 (chromodomain helicase DNA binding protein 7): Chd7<Whi>/Chd7<+> PMID:36232804
- Cnot6l (CCR4-NOT transcription complex, subunit 6-like): Cnot6l<tm1Tya>/Cnot6l<tm1Tya> PMID:30926667
- Dennd5b (DENN domain containing 5B): Dennd5b<em1Smgo>/Dennd5b<em1Smgo> PMID:30837651
- Fabp2 (fatty acid binding protein 2, intestinal): Fabp2<tm1Mto>/Fabp2<tm1Mto> PMID:11023988
- Fads1 (fatty acid desaturase 1): Fads1<Gt(IST11525H2)Tigm>/Fads1<Gt(IST11525H2)Tigm> PMID:22534642
- Fndc5 (fibronectin type III domain containing 5): Fndc5<em21Gpt>/Fndc5<em21Gpt> PMID:27504012
- Ghr (growth hormone receptor): Ghr<tm1Jjk>/Ghr<tm1Jjk> PMID:16174655
- Gt(ROSA)26Sor (gene trap ROSA 26, Philippe Soriano): Gt(ROSA)26Sor<tm1.1(CAG-Fto)Rdc>/Gt(ROSA)26Sor<tm1.1(CAG-Fto)Rdc> PMID:21076408; Gt(ROSA)26Sor<tm1.1(CAG-Fto)Rdc>/Gt(ROSA)26Sor<+> PMID:21076408
- Ldlr (low density lipoprotein receptor): Ldlr<tm1(LDLR)Mae>/Ldlr<+> PMID:11076954
- Lepr (leptin receptor): Lepr<db>/Lepr<db> PMID:8177042
- Mttp (microsomal triglyceride transfer protein): Mttp<tm1Sgy>/Mttp<+> PMID:9671739
- Pcdh15 (protocadherin 15): Pcdh15<av-3J>/Pcdh15<av-3J> PMID:19816713
- Pck1 (phosphoenolpyruvate carboxykinase 1, cytosolic): Pck1<tm1Rwh>/Pck1<tm1Rwh> PMID:16300682
- Phyh (phytanoyl-CoA hydroxylase): Phyh<tm1Safe>/Phyh<tm1Safe> PMID:19004801
- Sptlc1 (serine palmitoyltransferase, long chain base subunit 1): Sptlc1<tm1Jia>/Sptlc1<+> PMID:16216550
- Sptlc2 (serine palmitoyltransferase, long chain base subunit 2): Sptlc2<tm1Jia>/Sptlc2<+> PMID:16216550
- Tlr2 (toll-like receptor 2): Tlr2<tm1Aki>/Tlr2<tm1Aki> PMID:19841034
- Umod (uromodulin): Umod<urehr4>/Umod<urehr4> PMID:19692485; Umod<urehr4>/Umod<+> PMID:19692485
- Zeb1 (zinc finger E-box binding homeobox 1): Zeb1<Tw>/Zeb1<+> PMID:21980308; Zeb1<tm1.1Ajg>/Zeb1<tm2.1Ajg> PMID:21980308
